Gene list: SIN3A_MEL cell line_mm9_1 (part 3 of 3)
Species: Mus musculus (genes given as human orthologs)
Database: Harmonizome dataset ENCODE Transcription Factor Binding Site Profiles
Set type: transcription factor binding site profile
Association: gene-transcription factor binding site profile associations by binding of transcription factor near transcription start site of gene in cell line
Measurement: transcription factor DNA-binding by ChIP-seq

Genes, continued:
PEF1, CUTA, NOC4L, CDC25C, FLI1, TTC7B, WBP1, BAZ1B, KIF15, RBMX, ERLEC1, MMUT, IRGM, UBR7, HDAC3, PDPK1, FNIP1, ANAPC16, TUBB4B, KPNA6, EIF4E2, ATP23, ZNF565, C1orf52, DDX43,
U2AF2, IQCE, CUL7, ABCC10, LEO1, DDAH2, SH3GLB1, SLC25A16, ARL16, LENG8, PARVB, IFT140, ZC2HC1A, USP12, NDE1, SPAG8, MRPS16, GRK2, ZNF451, CPEB2, MECR, RRP12, CDC6, VPS35, VAT1,
CCND2, POLR2J, H2BC26, TICAM1, PPP2R5D, RWDD4, PHF13, RAD52, DNAJC8, CEP41, SHF, DUS2, RAD21, SHB, SERF2, AMD1P2, C2CD3, OSBPL3, TUBG1, EAF2, FBXO34, DNAJC13, ACHE, ANKLE1, GBF1,
MBD5, SEC31A, DNAAF2, MST1, NGRN, FAM221B, RELL2, COQ4, NET1, SCLT1, OSCAR, BLM, PRPF38A, CIB1, KIF24, PHF20, RDH13, TMEM183A, MLX, EIF3H, CEP128, N4BP3, SLC38A5, RRP1B, CDC40,
PEX3, CCNF, POLR2F, CARS2, PPDPF, ATP7B, TUBB, RPGRIP1L, MATCAP1, TBCEL, FRRS1, GPR146, RBFA, TANGO2, NME7, TBL1X, AP5B1, TMEM258, SDHC, CSDE1, GABBR1, ZBTB14, AFF1, ANKRD12, GPR107,
FDFT1, TMEM11, KDELR2, PEX19, MCUR1, MED9, USP25, C17orf100, ELMOD2, FCHO2, SMTNL2, PAFAH2, CLASRP, RC3H1, KIAA2013, PYURF, LPCAT4, OSTF1, RFC2, GTF2A2, DPP7, MIR423, KDM5A, ATP13A3, ETV5,
PIGS, BRAT1, IGBP1, PSMA6, SNRNP27, RNF149, MAD2L1, IARS2, ATP6V1D, CWC15, MSH5, HACD3, RIBC1, STIM2, SYT11, PDGFRB, B3GNT2, CPNE1, DNAJB6, DAXX, POLN, GINS4, DNAAF10, PCCB, GGTA1P,
ZNF579, ZDHHC8, POLE2, MAPKAPK2, RHAG, MED18, RGS14, RNF14, ITGB2, GPBP1L1, HIRA, DVL3, ACVR2A, ZNF362, NOCT, TASL, TDRD9, MIS18BP1, FBXW11, ZFR, AMFR, ITGB1BP1, GADD45A, TRIP11, TOR2A,
TRUB2, KMT2C, FRG1, ETF1, TRAK2, PPP1R37, GPN3, SNORA69, HDAC8, CAPZA2, ARMC6, SSR4, YIPF2, FKBP14, MSRB1, DMXL1, MARK3, FOSL1, SPRYD3, EIF6, DENND5A, MRPL43, TMEM38A, AKIRIN2, AREL1,
CAPZA1, RFFL, NFKBIA, NISCH, MCM3AP, COL5A3, FASTKD5, TRIM45, SLC17A5, HERC4, MTAP, NHEJ1, SLC66A1, ERF, ATP5MK, DOK2, TYW1, ZFYVE21, GRWD1, EXOSC4, KDM4D, GCH1, ABCC4, MRPS5, STKLD1,
TYSND1, SCO1, MED13, RILPL1, SH2B3, CLCN3, DRAP1, SECISBP2, TMEM38B, CDS2, PRPF6, DIAPH3, ZIC5, FAM117A, ISCA1, TMEM33, COQ6, CCNYL1, RIPPLY1, RSPH3, AQP9, VPS25, GLUL, CARNMT1, FAF1,
IFI35, ADPGK, SMURF2, MBIP, FAF2, CEP57, ARSG, PAK6, CFAP77, GPS2, SNHG10, SERBP1, SMUG1, UBXN4, PDK1, PUM1, GADD45G, CDCA5, RPL10, SLC12A6, PYGL, CDH15, AGRN, RMC1, TERF2IP,
UTP14C, METTL23, USP16, GNA11, ANKRD27, TTC4, NKIRAS1, BTBD2, OPTC, ZNF664, PARVG, FAM13B, SUCLG2, MBNL3, ASNS, POC1B, GABARAPL2, JPX, CNDP2, PSMA4, MRPL55, FCHSD1, TLK2, PJA2, PREP,
CRAMP1, CA5B, AVEN, NAGPA, LYSMD4, ST3GAL2, ALG12, SLC25A33, QRSL1, ARID1B, RAE1, API5, FBXO43, HABP4, G3BP1, RNF214, KHK, C5orf34, ZCCHC7, ZNF442, KLHDC10, IL11RA, LEFTY1, CHUK, LRRC42,
NHERF1, RANBP1, SPACA9, FYCO1, COMMD2, HNRNPH2, COQ5, RPS27A, PLPP2, CCDC157, CDC37L1, MOCS1, UBR2, ZRSR2P1, SMC1A, NCAPH, IFRD2, SBNO1, MCM4, EZH2, KIFC2, DHX16, TMEM240, SLC71A1, STK17B,
COA4, FBXO8, OPA1, BAP1, CASTOR2, TSLIG1, HECTD4, SH2B1, ZMAT3, PIP4K2A, PELI3, F2R, TMEM94, MIS18A, MRPS23, SMAD3, SRSF3, FSAF1, UTP11, VCF1, MESD, PSEN2, RNPEP, LRWD1, FAM204A,
HELZ2, FBXO28, CBX8, NMI, USP38, TRIM16, MRPL35, RAPGEF1, EIF2AK4, VPS13A, STAU1, TMEM250, MTMR12, DYNLT2, STRN3, SLC25A37, ZNF667, UTP4, TAF11, ARF6, EIF4H, KYAT3, B3GALT4, ADSS2, TRAPPC3,
LONRF1, EIF3M, ZNF688, CDK8, MIER1, UNC13D, PHF21A, BCLAF1, JAK1, PPM1G, RHOT2, PSMD14, MDM2, CASTOR1, VEGFA, HMGB1, NFRKB, DENND1C, HEMK1, USP1, MFSD6, STRN4, DCUN1D2, GTF2H1, TACO1,
HAUS2, AIRN, NQO2, PDRG1, PDZD7, TCHP, ACSS2, ARHGEF11, WDR89, HMGB2, PMS2, TOM1L2, LMAN2L, ORMDL3, YY1, LARP1B, MED28, NTHL1, NUDT6, INTS8, FIBP, EFTUD2, SSR1, TTLL9, ADAR,
SH3GL1, PARP6, CLEC6A, CARMIL3, SMG8, TRIP10, TM9SF2, SDF2L1, AGAP3, D2HGDH, ZNF707, JKAMP, CA9, PAFAH1B1, RNF13, MRPS30, PYGO2, ARL6IP5, SLC35D4, ADCK2, CCDC93, POLR1E, TTC5, YBEY, STIM1,
LETM1, ELP6, UBE2S, SMIM14, LARS2, SCNM1, APMAP, PIGK, ZBED5, ATG16L1, AP4S1, METTL6, TVP23B, CPPED1, TSEN54, MED30, RBCK1, NLE1, CFAP36, AKAP1, GFM1, ADNP, CPEB3, RFX7, HECTD1,
SH3BP1, VPS26B, MON1A, ADAMTS17, CYB5D1, GNL3L, RMND5B, REXO2, UBQLN1, EGR3, DPY19L4, PISD, MPC1, ETAA1, ATP11B, ESD, LIAS, GNPTG, VPS41, ZBTB49, SLC66A3, PRDM9, SMARCC2, CCDC28B, HMX2,
GLMN, NAA15, CBLN3, ZER1, COX7A2, KLF5, MUTYH, MTIF3, SART1, MOSPD1, UCK2, RPL36AL, OXNAD1, SLC25A26, SCRN2, CIZ1, DHX8, BUD13, PIK3R3, IFT25, SFMBT1, NDUFB10, TMEM42, PPP1R21, NR1H2,
SLC35E2A, CEP43, TRPT1, OFD1, MFSD2A, ATRN, EHHADH, NR1D2, SLC38A6, AP1G2, SNRPF, SPTB, PLSCR3, BMS1, TECR, EEF1AKMT3, HEATR6, ZNF394, NUDCD2, SSR3, APBA1, CPSF1, LRRC40, GNAI3, AGTRAP,
RBFOX2, EIF2D, RAB40C, LRCH3, EME1, URB1, ARHGEF12, BST2, POP1, KIAA0319L, MAIP1, ACADVL, NAA30, MICOS13, MGAT2, AURKB, ZNF790, CNBD2, MPHOSPH9, LATS2, MAP1LC3A, MON2, ACOX1, SAMD4B, LZTFL1,
CHMP1B, ATP5PB, TM7SF3, CASP2, TCF12, MYO9A, RASAL2, NMNAT3, RETREG3, BSX, ZDHHC3, HDAC10, NOL12, CTDSP2, ATP5F1D, CHMP7, TSN, SLC1A4, UEVLD, EXOC2, RABL2A, YTHDF1, WWP2, KHDC4, PRAG1,
MRPS15, VPS26C, USP20, CENPQ, LMBRD2, TJAP1, PFKFB4, GNA13, COG3, EGLN2, ING2, TOMM22, FKBP1A, ZNF524, NCAPH2, ABI2, ATOSA, PPM1K, CYTH1, PAXIP1, BTF3, PKNOX1, MED25, HNRNPR, TMEM234,
NUP155, NOP14, RAB5IF, CCDC9, THOC6, RCC1, ITPK1, NDUFS8, STAG1, NEU1, RUNDC1, PRMT2IP, SLC31A1, TCP11L2, EIF3B, HDGFL2, BRIX1, PAF1, TPI1, CSPP1, ZC3HAV1, RAMP1, COQ8B, KICS2, HEXA,
GGPS1, HAPSTR1, RCCD1, E2F8, SLC25A29, CDK11B, RITA1, IPO9, CERT1, BBC3, BRD7, LIN37, TSC22D2, RBAK, NOC3L, TFDP2, APEX2, MYSM1, FOXO1, RSL24D1, TBC1D10A, KLF11, KDM3B, PCNT, SLIRP,
PSMB4, IBA57, PHOSPHO2, GMPR2, MGST3, MTCH1, XPO4, KNTC1, STRA13, CEP19, FICD, VPS26A, CTU2, MAP3K12, BUD23, FAM8A1, ABHD11, MIR3960, UCHL3, KIF3B, TMCO6, ZNF629, DCTN3, PRXL2C, CACNA1F,
GRB2, YBX2, COPS5, CCDC171, ATF7, MYH9, SNAPC3, MTDH, TAF4B, LIMK1, PLAG1, ATIC, C1QBP, POLR3A, PPME1, ZBTB26, ZNF729, ING4, WDR76, CCDC127, CAMKK2, RAB28, LSG1, MARK4, WDR53,
SF3B1, PRMT7, GPBP1, CMPK1, INTS2, IPPK, SLC33A1, SMARCA2, ATMIN, JTB, P4HB, RBBP5, TMEM167B, TSPAN14, PLK3, RETREG2, C8G, SEMA4C, SNX12, LRIG2, KBTBD8, ARPC1A, ATP6V0A2, RHOA, PES1,
POLR3G, SDAD1, RRS1, GET3, CSNK1G1, BCLAF3, PI4K2A, TXNL4B, MRTO4, PNPLA2, RPAIN, ANXA5, PHOSPHO1, ZMPSTE24, SUN2, TUT4, NEDD4L, SPNS1, PLEKHM1, PSMD5, CENPN, ABTB1, MOK, DYRK3, TBCC,
ACTR3, TRAF7, ESYT1, ITCH, SFT2D2, KDM7A, ATAD2B, NUFIP2, PPP1R11, TATDN1, SEC22C, UBL7, TMEM65, ATF2, EIF5, RBM41, TMED8, ABHD8, SLC2A8, SLC25A35, BUD31, AKAP8, SEC11C, CAGE1, KIF14,
SPATS1, NRBP1, GOSR1, SCYL1, EIF4EBP1, IVD, HPS1, INTS15, WDR45B, ASB3, SARM1, PMPCA, PHLDA1, CD1D, PPARGC1B, SFSWAP, DDX39B, TMEM198B, SPATA25, MIB1, DOP1A, PHF19, UNC93B1, MYH10, ABCB4,
LUC7L2, CLCN5, U2AF1L4, MXD3, MAPDA, MTPN, USP21, DOCK2, FAM3A, MGAT5, RUNX1, PGK1, CEP97, POGK, UBE2H, CCNY, SCYL2, IRGQ, USP5, ACSL5, MFSD12, SNRPD2, CCDC32, SLC22A23, SNX15,
KLHL23, CFAP68, SLC35A4, AP1G1, NAA50, TIRAP, PARD6A, ZDHHC4, E2F2, CEP57L1, YIPF4, EML2, MX2, ATL2, SPDYA, CDC42BPA, ZFP41, UTP6, IQGAP3, E2F7, PLA2G12A, FBXW9, TESK1, SIRT7, FAM53A,
PCNA, NSA2, CEP89, ACTR2, NARS1, S1PR2, RSBN1, SGSM2, IL17RA, KMT2B, STXBP3, DDX49, AIP, DECR2, AP3M2, CTNNB1, RPP30, CCDC12, CCNT1, CAND1, PRRC2B, THOC1, RSBN1L, CCDC78, PLEKHA8,
MMP17, EPS15, PKM, TEX22, ARFGEF2, PXMP4, ZNF24, NLGN2, ARPC1B, ZNF367, ANXA2, TSPAN13, UNC119, MICOS10, SLFN5, EP400, SEPHS2, ZFAND2A, ARMH1, BTBD9, DALRD3, TFEB, SORBS1, FLAD1, ZNF189,
SAP30L, INO80D, TRPM2, B4GALT3, QPCTL, PCSK7, TKFC, KLF10, CYB561A3, ZNF717, NME4, NANS, TMEM168, FADD, DIS3, EFL1, PPM1J, TCEAL8, CNOT2, KLHDC3, NDUFA12, PIGC, ERGIC2, CFAP97D1, RNF121,
RFX3, GRPEL2, TADA3, SSBP1, PPP2R3A, ASB1, LHX3, CELSR3, DRC3, ABRACL, ABCE1, DHTKD1, NPRL2, GDI2, THOC3, CDC26, PPID, FBXO46, MRPL1, ACTL6A, MZF1, HAP1, CDK9, IP6K1, TRAPPC2L,
STEEP1, CCT3, KCNAB3, LY6E, FAM53B, MAN1A1, METTL8, KRI1, CHCHD6, KIN, TPP2, PACRG, TSC2, MTNAP1, TBC1D16, MAPK7, PCYOX1, SUSD6, TOR1A, NPM3, TM9SF4, PCIF1, PMF1, UBE2I, SLC35H1,
CEP164, TMEM140, VPS52, FBXO9, MAP3K4, FBXL4, AIFM2, HIKESHI, SNX32, VPS72, SLC29A2, POLG2, NACC1, DUSP3, UPRT, BCAT2, PIGU, PSME3IP1, ADGRV1, LTV1, TDP1, TMEM220, ASB16, SUPT4H1, TRIM13,
ZNF773, AP3S1, NIBAN1, SNORA78, MTCP1, UQCRC2, TRMT112, TONSL, MIR2861, PCMTD1, HS6ST1, GALNS, NOL10, SLC39A7, PIAS3, SPINK4, BCL3, GTF2B, PQBP1, RNF41, VSTM5, FECH, MAPKAPK5, CIRSR, C8orf33,
METTL25, RBM4, B2M, PSMG1, FKBP5, SLC35G3, TMED10, FAM227A, DUSP1, OGFRL1, ELL2, VPS29, CFAP184, GPX1, DHX40, IAH1, GSTZ1, NCKAP5L, PDIA4, TSC1, SMAGP, QARS, RASGEF1C, BLTP1, DNPEP,
ACD, PDP1, PLOD1, MRPL4, KISS1R, KCNH4, LCLAT1, NFE2L2, ATXN7, DHX32, ANXA6, TMEM8B, SLC30A7, EXOSC2, NAB2, HOGA1, PDXDC1, MACO1, ZNF205, SRSF2, MRPL21, WDR12, EXOSC8, TMED5, TNFAIP2,
COMMD1, MIDN, SUGCT, UBR4, PPIF, NXPE4, ABHD13, MNS1, TAGAP, WDR55, FEN1, ERAL1, SGSM3, TELO2, BAG4, CEPT1, RAP2C, UBC, UBE2B, ACOT13, PLK1, VAMP4, RNF126, KANK3, PPHLN1,
EZR, PIDD1, YARS1, CLASP1, RHPN2, TMA16, EIF2AK3, BLTP2, PRKN, FBXW8, ZNF274, WDR5, GID4, EIF2A, AHCY, RAB4A, IKBKB, FNTB, CDAN1, PCID2, HYLS1, SPSB3, PPFIA1, CENPW, RPL36A,
TMEM120B, PCF11, CTBP2, RPAP2, XPO5, NOL8, GFER, ZEB2, FBRSL1, STPG1, ARPP19, AMIGO1, GNB1L, ESCO1, ARFRP1, PRKCD, SYS1, CHD8, ACER3, KRIT1, RBM34, HNRNPM, UBE3B, CEBPZ, STAT3,
STARD7, HAUS4, ILK, SYNJ1, CARHSP1, TMEM205, CFAP57, SMIM13, GGN, FCHSD2, IER3IP1, PINK1, CREBL2, TMA7, CYB5R4, WDR35, TMEM60, GMPPB, ZFTA, BORCS5, PPIG, PIGY, ACTMAP, RRP1, DDX18,
SRSF5, TMEM39B, CDK2AP1, MIS12, MIR144, WIPF2, EIF2AK1, BCL10, RPP40, GLA, STAM, ULK2, IRF2BP1, BECN1, MAGOH, GNB2, VPS13B, CCDC181, ME2, WASF2, SLC22A3, GRK4, ICAM1, VCL, UTP14A,
CSRNP2, GON7, TSLIG3C, CHIC2, NAF1, ATG12, ATG14, OSBPL2, CSNK2A1, TMEM218, PTOV1, LIG4, MAD2L1BP, ANKRD9, LRRC59, TAF1, FAM216A, BIRC3, CMIP, DNPH1, PDCD10, NTN3, EMC6, ACO1, SGPP1,
ZMAT5, RAD1, PDCD6IP, SOD1, SLC16A6, H2AJ, USP45, ARHGDIG, DDX56, ZDHHC16, SMARCE1, CHKA, SLC16A10, LETM2, NUDT3, GPANK1, MTHFD1, BRIP1, RABEP2, SFXN3, TRAPPC13, ACOX3, HYI, AK4, AGPAT4,
RNF111, KAT2B, PRPF38B, SCARB1, EEF1G, HLA-E, LCP2, ATP6V1A, ST7, VPS51, FLII, HAUS8, TEDC2, KLF6, KIF2C, CSNK1A1, UBE2J1, MXRA8, AXIN1, ARHGAP12, CFAP20, CHFR, TRIM56, RRP15, ATG4D,
LPIN1, TSPAN4, NFKBIB, BCL7A, EGLN1, SLC7A6, MRPS6, PPP2R1A, SGTA, ZNF76, PRUNE1, UBP1, COPE, LONP2, LMF2, IDH1, CSGALNACT2, ELMO2, AIFM1, NOL4L, DVL1, BCL9, PUS1, KAT2A, PREX1,
C1orf74, SLC41A1, FASTK, UBE2E1, MTA2, SDC1, DNAJB1, YARS2, GINS1, PCBP1, PGAM5, DCLRE1C, SLC39A6, TCIRG1, WASHC1, TTLL1, ZC3H3, SIK3, PNKD, THAP3, LETMD1, CCDC28A, SRGAP2, SNRNP48, DDX41,
PRKRIP1, NUDT4, PRSS41, PFN1, CASKIN2, SLC25A45, GAK, KAT6B, ANKRD10, ELF1, XRCC4, PET100, PPP1CA, SORT1, PIGP, PLK4, FGFBP3, WBP2, UQCC6, RBM15, ZNF18, SLC25A5, ANAPC2, VPS28, MEA1,
SBNO2, PIK3CG, ZNF250, ACTR1A, RHBDD3, INTS7, XK, HAUS3, PHF12, UNC13A, TMEM69, DMAC2L, RASA1, PIM1, SERP1, PSMB10, MYO1C, FAHD2A, THOC7, TMUB1, PPP4R3B, EXD2, AQP11, ELK1, TIGD3,
VPS37A, DCUN1D3, ACAD10, VCP, NDEL1, FNIP2, NUBPL, ZNF446, WDFY2, CENPE, CIAO3, RCOR3, PAN3, SRRM2, LIN54, RNF2, MYO9B, GPR180, NRM, TYW3, SETD2, UCKL1, CD37, ILRUN, MTO1,
ABAT, VARS1, DDX5, RYR1, CFAP298, PARG, NTAQ1, EDEM1, KYAT1, RPUSD1, KIFC1, BRMS1, PHB2, COQ2, HYPK, TMEM164, SLAIN2, ENOX2, TNRC6A, CKS2, SNORA70, PIN1, AGTPBP1, TAP1, ZNF426,
TRAPPC6A, ANO8, IQCC, ZNF622, BRAP, BBS9, CERCAM, PER1, CELA1, PRR13, COP1, PACC1, PKLR, SCAF8, NUP35, CDKN3, METRNL, MAP2K5, GLOD4, TRAPPC14, NTMT1, TROAP, AP1S3, PLEC, ECI1,
NDFIP1, MBNL2, GUSB, DUSP7, SLC29A1, CALCOCO1, WDR47, ASB7, DHX58, SLC16A3, ALG3, CDC73, OSBPL7, SLC25A40, CCDC120, AGTR1, WDR82, CIPC, IKZF5, ZBTB44, MBOAT2, PPP2CA, NUP107, DARS1, ATN1,
ZNF830, VPS4B, ZNF628, SPATA2, AACS, PITRM1, POMT2, CLIC4, DDX27, IMPDH1, SLC38A10, CFAP119, CORO7, YLPM1, CLTA, SPRY4, ZBTB48, UAP1L1, PEX6, HSCB, GGNBP2, CSNK2B, SNX8, GORASP2, KIAA0825,
ORC5, ENTPD5, RBMX2, ADD1, CPXM1, CHMP4B, ZFX, CDC42SE1, PRKD2, PABIR1, CD48, FAM174A, GSTCD, MAST2, PTBP3, ABHD4, RNF185, ITPRIP, MOB3A, CPOX, COG2, KANSL1L, UBE2R2, PDIA6, CASC3,
KDM3A, IPO8, OGFOD3, PSMC5, ZNF263, TBC1D23, ZNRF3, PPARD, HEATR5A, ZNF512B, PAICS, RIGI, UBASH3A, EIF4E, PRRT1, SPAG1, POLR2K, FRS3, PIK3CB, IMPDH2, SRPRA, SEPHS1, CDKL2, SF3B6, KLF1,
KRCC1, MEAK7, TOMM6, DOK1, AHCTF1, MAGT1, ERCC3, ANGPTL4, HERC1, CD9, DLEU2, RWDD1, NCEH1, VTI1B, SLC7A6OS, BAG5, TRIB2, LRCH1, PIK3R6, SRP9, RIMOC1, FANK1, C9orf43, FGFRL1, ACY1,
STX2, RANBP10, ICAM2, AVPI1, TSPYL2, SUGT1, ANKHD1, RAB3GAP2, GLUD1, AAAS, ABHD14B, ERCC5, SPA17, COA8, WDPCP, MRPL44, CITED4, PAQR4, GAN, MEIS1, LAMTOR3, MAVS, SCARNA13, CDC34, VIPAS39,
BDP1, RPL23, PDIA3, ELOVL1, CALR, MINK1, GAR1, KHNYN, THUMPD1, ANKS3, PSMC6, LRRC24, SEH1L, GTPBP3, SUV39H1, RABEPK, GADD45B, RFXANK, DDX24, PPCDC, STK38, PHETA2, EP300, SCLY, CALM1,
PARN, PRR12, JADE2, TFIP11, CSRP1, EPB41L5, MRPL12, PGRMC1, GLRX5, SHFL, PSMA5, TMEM278, SS18L1, MRPL47, NAT10, PRNP, ANAPC13, MRPL23, SPG11, C1GALT1, SMIM1, VAMP1, EIF2B4, TNPO3, S1PR5,
TLNRD1, GRK6, ZCCHC24, DPH3, PIGG, METTL27, SIL1, SNN, GTF3C5, NDUFA8, DDB2, MAN2C1, EGR1, TMEM221, NUDT9, TMEM123, MICU2, CDC14A, UCN, RDX, SMS, PTCD2, DYNLL1, LRMDA, TREML1,
WDR24, DDR1, CR1L, ZNF48, TAPBPL, COG8, DOLPP1, ZBTB18, SYT14, MIR125A, TMEM165, CENPA, SNX13, BTBD7, HLA-G, PAPOLG, ABHD16A, KMT5A, TTF2, ARHGEF25, SNX14, IQCH, THBS3, ZNF574, DVL2,
WRAP53, TAOK1, RAP2A, RCOR1, HM13, PLEKHA3, NMT1, TMED7, TBC1D10C, ZNF276, CAMKMT, LRRC41, PICALM, COPB2, TUBGCP3, TOE1, ISCU, MRPS18A, TIMM29, HPS3, PPM1D, DUS4L, CHD4, SKAP2, STRADB,
RBM3, SLC5A3, UBAP2L, TAFAZZIN, SPACA6, NIPA2, GPD2, DNAI7, SECISBP2L, BCL11A, HTR2A, IRAK1BP1, AARS2, FOCAD, PPP1R14B, FXR2, ANP32E, PPOX, HSPA14, PRPF31, HSP90B1, TGFB1, ACTR6, SMYD2, ARPC5,
TMEM201, TAF7, FANCM, KLHDC8B, THTPA, ITPRIPL2, FAM117B, TRAFD1, DNAJC17, ADGRL1, PKN1, TLN1, ZBTB22, CSRNP1, KANK2, FANCB, DHPS, KLHDC2, UNC5CL, FDPS, RCC1L, CCNB1, CCDC126, ETV6, GLT8D1,
MED24, MOSPD2, PRKAR1A, POLK, ZNF213, RYK, KIF4A, NCK2, SMIM15, TBCE, ZC3H7B, MIDEAS, PPP5C, AKT1S1, CXorf38, HBEGF, HSDL2, CDV3, KLC1, TMEM185A, CHMP3, SEC23B, EIF3C, SLC25A20, DCAF8,
SLF1, COX6C, ZUP1, NFE2, BCL2L1, TIGD5, LMAN2, CEP55, CYB5A, AK3, TSR1, SRP19, VPS37B, UQCRQ, PIGW, TRIB1, ERO1B, BICDL1, GLG1, ARID2, NOTCH2, ZBTB5, RNF123, MVD, PUS3,
SF3B5, PUF60, GDF5, PPP2R1B, APLP2, PPP1R18, COMMD9, FAM114A2, BCAS2, RSF1, MIR484, FCF1, RYBP, TMEM41A, CTPS1, SLC9D1, NUDT13, PAWR, TMEM138, TAF5L, PTK2B, TAF15, SYNJ2, SYAP1, DNASE1L1,
MIB2, ARHGAP45, PPIH, EEF1D, STRAP, COASY, SEC61G, LMNA, COG7, NIPBL, RGS2, CCT6B, UBTD2, PRR3, SPHK2, FOSL2, FIZ1, HUS1, SLC1A5, SLC33A2, MTFR1, VDR, NAXD, SPG7, NFATC3,
GART, TXN, CYB5D2, MPP1, RAPGEFL1, PTPN3, THAP4, MINDY1, CBR1, TRIM46, FAM185A, RNF31, RBKS, ATR, ZNF3, ANKLE2, DENND2D, PPP1R15A, CRLS1, SNORA64, GYS1, TAF3, RCAN1, OCRL, QDPR,
TEX264, WDR70, TRAP1, TAPT1, ATP6V0A1, NUP153, TTC16, NDUFA10, NUDT21, LONP1, PIGA, NDUFA7, ZGRF1, ARHGAP4, NFAT5, KHDRBS1, IFT52, SEC11A, PSMB1, ERI3, TMEM101, PEX1, CTR9, SKP1, TNFAIP1,
ADA, ITPKC, PFDN5, ANKRD16, CHKB, AP3B1, RRAGC, ENKD1, TAF13, LINS1, JMJD4, C11orf68, ZBTB11, AP3M1, RWDD3, OAZ2, PIAS4, AAMP, ZRANB3, SIAH2, LYPLA2, GSKIP, INTS13, ABCF2, PTBP1,
ABCD1, SIGMAR1, SRPK2, TAPBP, RASSF5, ZNF43, R3HCC1L, ATP9B, PAK2, PTPN9, NEK11, SPC25, NRIP1, SETD5, SHQ1, NEURL1B, USP10, PDK3, DPF3, CNOT4, PARP16, FAM120A, SESN1, WDR77, TRDMT1,
MIR191, SPATA7, AKAP14, CFAP410, GPN1, ABCB6, SERINC5, RPL4, FAM89B, ZNF335, USP28, NOPCHAP1, APBB3, ARHGAP33, SLC25A44, CHPF2, UTP25, KCTD21, RPL35A, RPS19BP1, EHD4, INIP, CLIP1, FAM156A, COPS2,
GTF2H4, PGAM1, DEF6, TSG101, MRPS17, ZBTB12, KBTBD2, TBC1D31, SIRT2, YJU2B, SFXN4, ATG9A, GTPBP4, LRCH4, EDEM3, CTSZ, SPRING1, TEC, PRKAR2A, C2orf69, LRRC8D, MMAB, FOXN2, TBPL1, ZSCAN2,
RSRC2, RGL2, COX6B1, MID1IP1, LRRC57, SMIM7, RCE1, TIPIN, VGLL4, DHRS3, SSNA1, SDF4, UBR3, BZW1, TIMM17A, EIF2S1, REPS2, POLE, BHLHA15, ASS1, CHD1, NUSAP1, LNPK, COPA, ZNF93,
C2orf42, MINDY2, CWC25, TBC1D22A, HSDL1, FBXO25, RFT1, MTFP1, SIRAL2, FOXJ1, ARPC5L, LIPE, PIERCE2, TINF2, PSMD11, KIF22, RACGAP1, GFPT1, PEX26, DAAM1, LDLR, UGDH, MEIOB, ATPSCKMT, AGPAT1,
HAUS5, MED7, SEPTIN6, PWWP2B, TMEM95, KPNA2, LCMT2, NDRG1, CHST12, MAFF, TRMU, FAM162A, TLCD1, CCDC25, KLF7, KMT5B, OPN3, E2F3, TUBB2B, FRMD6, SFPQ, TOX4, WAPL, RAB18, RAC2,
USP42, TACC1, RPRD1B, EXOC4, STAT1, MAF1, SS18L2, UHMK1, ASL, RASA3, DOT1L, TPRN, PLTP, H1-0, IGHMBP2, TMEM237, P3H1, RNF19A, INTS6L, CLEC16A, NCSTN, ZMAT1, USP7, RCC2, TMEM50A,
CENPL, PMM2, AP5S1, EML4, BET1L, FOXO3, SRFBP1, JMJD6, GALNT10, LIG3, AP4E1, RAB11B, TMEM208, RPUSD4, RHOT1, CYLD, THRAP3, ARHGAP35, RIPK2, GGNBP1, MAN2A1, PPAN, CLK1, NSF, TMEM260,
SNORA41, CNOT11, TMEM184B, SLC9A6, CCZ1, LMF1, TMF1, NARS2, SLC26A1, CHRM4, PODXL, SLC10A7, F8A1, TAF1C, POLR3D, TOB2, PNPO, TMEM191C, LMBRD1, RAD9A, RPPH1, PTGR2, PNPT1, GMFB, MAN2B2,
GJA10, FKBP7, HLF, MIR345, CCDC15, MTA3, RPAP3, GAA, RAB11FIP1, RAB2A, SOS1, ZNF665, DERL3, C19orf47, SNRPG, NEK9, MSL3, ASNSD1, POLR3GL, SAP30BP, SLC68A1, TCP11L1, HDAC7, RPUSD3, NDOR1,
ZBTB43, CHRNB1, PITPNC1, ACYP1, FASTKD4, SPCS1, CNNM4, USP19, PSMD2, ZDHHC9, ERMAP, AAR2, ATG3, ABRAXAS2, PRKAG2, TNIK, ETFB, BANF1, TTC19, SLC39A13, RPL30, RASSF7, DCLRE1B, RBMXL1, ZFP3,
SUPT3H, SDHD, MPC2, CAST, MYBBP1A, MRPL52, ASIC4, SLC2A6, SMPD4, GIT2, YIPF5, PPP3CA, LGALS8, DAZAP2, SURF4, RPS6KA3, BTG3, SDHAF3, NOVA1, SDHB, SAR1B, IER2, BAZ1A, KCTD5, SNX30,
POFUT2, SF3B2, SLC9A8, PROSER1, CFDP1, ZNF566, SNX21, RAMAC, CLN5, PIP5K1B, TARS1, ERCC6, SPAST, PRELID2, POLE3, MPDU1, CNOT6L, MOB2, PDCL, BCL2L13, CATSPERZ, SIRT3, PSMB8, GNG3, METTL14,
TGDS, CTNND1, FHL3, MTMR6, ARL6IP6, TK1, PSMD6, EIF4A3, BTNL10P, KATNB1, MTARC2, DAD1, ZZZ3, OIP5, REC114, SLC5A6, BIK, TSR2, ZNF839, ESS2, RALBP1, NCOA2, KLHL11, CD44, PIK3R4,
KCTD10, ZNF726, HDAC6, CIAO2A, IRS2, TXNRD2, ITSN2, PLOD3, RPL19, SLC30A6, ENTREP3, ZBTB25, RALGAPA2, TAS1R1, TMT1A, TOR1AIP1, CCND3, COG5, LRRFIP2, IPO4, DDX19B, GTF3C1, ALKBH5, BACC1, SMCHD1,
FAM111A, MIOS, NMNAT1, PGLS, TTK, PDXP, MINPP1, RNF103, TADA2B, BTD, KDM5D, CLASP2, DCAF1, HGH1, NONO, CDK19, DNAAF9
